Organism: Homo sapiens
Source: Enrichr library Rummagene signatures
Set type: gene sets mined from supplementary tables of open-access papers
Resource: https://rummagene.com/

Labelled up (360):
AKR1C4, NOS2, ENPP1, CTSS, KCNA2, HIF1A, CFLAR, SLC30A2, IL17RB, CYP1B1, LAMP3, CDC42EP5, ICAM4, NFAM1, AMPD3, EDNRB, PRG4, COL7A1, DNTT, ADM, NCOA7, RDH10, SPX, HAS1, SLC2A6,
ATP1B1, CLIC5, GCNT3, CA5B, ICOSLG, TNFAIP2, SOCS2, KCNQ3, CNTNAP1, CDKN1A, KRT6A, ADAMTS1, MT1X, ARHGAP26, CXCL5, RBPMS, IZUMO4, TNFSF15, STIM2, SOD2, SLAMF7, KRT6B, SEMA4B, MID1, CCL22,
CSF3, IL1A, DRAM1, KRT6C, NFKB2, ALKAL2, DPYSL3, SPRR2F, ASNS, MAP3K8, CXCL6, SLC16A3, IL6, STX11, BOC, PDPN, SAA1, IL18R1, TNFSF18, A4GALT, MT2A, SGK1, PLA2G4C, BCL6, PIGR,
CCL7, PRRG4, NIM1K, TNFRSF9, IER5, ATF3, LAMC2, CCL2, TLL2, SLC7A5, ADAMTS9, NAMPT, MCHR1, C2CD4B, PLSCR1, BCL2A1, TAAR1, STEAP1B, G0S2, GRAP2, SAA2, KCNN2, IRAK2, C8B, CCL4L1,
DCLK3, TMEM154, SCN7A, SOCS3, TPBGL, AQP9, CYB561D2, MMP9, IL1B, SCUBE2, SOAT2, HAVCR1, SLC24A2, LIF, BATF3, FGA, PAPPA, PEA15, FBXO32, JAK1, RBBP8, SQSTM1, CCL28, DNAJC12, OXTR,
FGB, STEAP1, CYP1A1, CXCL1, ERO1A, TNFRSF18, CP, TFPI2, NFKBIZ, CCL3L1, ARAP1, PLOD2, FFAR2, CPXM1, KYNU, DAPP1, RHBDF2, DEFB4A, IRF1, CD83, BDKRB1, CASP4, EBI3, CCL3, NIPAL4,
DMBT1, C1QTNF1, USP43, BBC3, SPRR2G, TNFAIP3, IKBKE, ARHGEF10L, SERPINB7, ZG16B, SNCAIP, WTAP, OPN3, HPX, SERPINB3, MEDAG, NFKBIA, RELB, CD48, TNIP1, IL24, RARRES1, CA8, MMP10, CHAC1,
ZC2HC1C, GBP2, KCNN3, TYMP, EPAS1, TRERF1, TSC22D1, KMO, GADD45G, ADCYAP1, SPRR2E, GNA15, HDGF, BIRC3, TMEM163, PRODH, ENKUR, TNFAIP6, SLC5A8, DDIT4, CCL20, IGFBP3, SLCO5A1, ABCC4, GFPT2,
NEDD4, ALPK1, PGM2L1, S100A9, HILPDA, IER3, PID1, IL7, RAC2, IDO1, HS3ST1, HRH1, LYN, SELE, MMP12, DEFB4B, PI15, MAFF, PIK3AP1, FLRT3, STEAP4, MMP16, IRAK3, LACC1, C2CD4A,
NFKB1, INHBA, NNMT, BATF2, TNC, IL18BP, BDKRB2, IL33, VNN1, BMP2, JUNB, TSLP, TGM2, EXOC3L4, ORM1, HSD11B1, OVGP1, SPRR2B, PIM2, ACSL4, ADM2, ELF3, SLC5A5, MAPK4, FGF2,
CCL4L2, SERPINB4, ICAM1, CD40, IL17C, NEURL3, GJB2, CSF2, PMAIP1, EHD1, TAT, PLAU, LMO2, HAS2, CD274, SPRR2A, ANO9, STC1, UBD, GBP1, RNF24, LBP, JAK3, TREM1, LIMD2,
CXCL3, SP6, MYO1B, SPRR2D, CXCL2, FSTL1, SNPH, SBNO2, RNF144B, MTHFD2, LAMB3, PTAFR, RHCG, TIFA, ARRDC3, LIPG, CCL3L3, SOCS1, WNT5A, DENND2B, FCAMR, HAMP, CYP2C9, FEZ1, GLRX,
CEMIP, CDC42SE2, GBP3, ORM2, PPP2R2B, FRK, IL23A, IL7R, TDO2, SQOR, WARS1, SFR1, CLEC4E, CCL5, EPS8L3, PTGES, CASP5, SLCO4A1, PLEKHG3, SLC40A1, TAMALIN, BAALC, FSD1L, PIM3, AMBN,
CEBPD, MAP6D1, ZC3H12A, OSMR, CYP2C18, TNFRSF11B, SERPINB9, AKR1C1, TRIM36, SLC19A3, AKR1C3, AKR1C2, CYP2C19, SLC26A4, SLC39A14, CCL8, POU2F2, MFSD2A, CCL18, STMN4, ACP3, IL1RN, MMP1, NCCRP1, SLC7A11,
SLC6A14, CCL4, PPP2R5B, F11, CSF1, PTGS2, BMP5, CEBPB, IL11, RND1

Set: PMC6857727-Table 6.xlsx-Intersection Of All Up genes-Gene Names
Study: PMC6857727
